increased thermal nociceptive threshold
Rattus norvegicus, Rat Genome Database, Mammalian Phenotype annotations

a greater than average point at which thermal pain sensation is first detectable

Identifier: MP:0001973
Synonyms: decreased thermal nociception; prolonged latency in hot plate test; thermal hypoalgesia
Parent terms: is a abnormal thermal nociception; is a hypoalgesia

Genes whose perturbation gives this phenotype (6):
- Fcgr1a (Fc gamma receptor 1A): PMID:32510872
- Prkar1b (protein kinase cAMP-dependent type I regulatory subunit beta): PMID:33479380
- Grm2 (glutamate metabotropic receptor 2): PMID:30283001
- Mir500 (microRNA 500): PMID:27277808
- Scn9a (sodium voltage-gated channel alpha subunit 9): PMID:31550995
- Bace1 (beta-secretase 1): PMID:28281673
